Organism: Homo sapiens
Source: DisGeNET, all sources
Class: Disease or Syndrome

Score below 0.1, mostly text-mined (21):
HPGDS GSTP1 SOCS1 AFP ESR1 NR3C1 GSTM3 IFNG IL6 LGALS3 RORA ADAM17 WNT5A CD163 NR1H4 RIPK3 TNFAIP8 TIPE2 NLRP3 GPBAR1 MIR146A

Disease: Acute on chronic hepatitis B
UMLS: C4728019
